Organism: Macaca mulatta
Source: Gene Ontology annotations
Aspect: molecular function
Evidence codes: IBA biological aspect of ancestor; IEA electronic annotation

Genes annotated directly (1):
- GART (phosphoribosylglycinamide formyltransferase, phosphoribosylglycinamide synthetase, phosphoribosylaminoimidazole synthetase): enables, IEA; IBA

GO term: phosphoribosylamine-glycine ligase activity
Catalysis of the reaction: 5-phospho-D-ribosylamine + ATP + glycine = N(1)-(5-phospho-D-ribosyl)glycinamide + ADP + 2 H+ + phosphate.
Identifier: GO:0004637
Parent terms: is a ligase activity, forming carbon-nitrogen bonds
